microRNA set: GO0051444 negative regulation of ubiquitin protein ligase activity
Species: Homo sapiens
Database: miEAA, miRWalk GO mature

microRNAs (32):
- hsa-miR-124-3p
- hsa-miR-484
- hsa-let-7g-5p
- hsa-let-7b-5p
- hsa-miR-346
- hsa-miR-125b-5p
- hsa-miR-155-5p
- hsa-miR-24-3p
- hsa-miR-25-3p
- hsa-miR-26b-5p
- hsa-miR-215-5p
- hsa-miR-10b-5p
- hsa-miR-100-5p
- hsa-miR-34a-5p
- hsa-miR-106b-5p
- hsa-miR-192-5p
- hsa-miR-16-5p
- hsa-miR-92a-3p
- hsa-miR-423-5p
- hsa-miR-15b-5p
- hsa-miR-103a-3p
- hsa-miR-98-5p
- hsa-miR-1-3p
- hsa-miR-183-5p
- hsa-miR-320a-3p
- hsa-miR-615-3p
- hsa-miR-455-3p
- hsa-miR-296-3p
- hsa-miR-216a-5p
- hsa-miR-217-5p
- hsa-miR-562
- hsa-miR-21-5p
